NFXL1
Homo sapiens, miEAA, NPInter precursor

microRNAs (3):
hsa-mir-181c hsa-mir-181d hsa-mir-30c-1
